# primary methylamine oxidase activity

Organism: Dictyostelium discoideum
Source: Gene Ontology annotations
Aspect: molecular function
Evidence codes: IBA biological aspect of ancestor; IEA electronic annotation

Catalysis of the reaction: a primary methyl amine + H2O + O2 = an aldehyde + H2O2 + NH4+.

Genes annotated directly (1):
- DDB_G0287411 (hypothetical protein): enables, IEA

Genes annotated directly: enables, IBA (6):
maoC-2, maoB-2, maoD, maoB-1, maoC-1, maoA

Further genes annotated to more specific terms (6):
- DDB_G0271472 (hypothetical protein)
- DDB_G0271476 (hypothetical protein)
- DDB_G0291301 (amine oxidase)
- DDB_G0293662 (hypothetical protein)
- ddo-1 (D-amino-acid:oxygen oxidoreductase)
- ddo-2 (D-amino-acid:oxygen oxidoreductase)

Identifier: GO:0008131
Synonyms: primary-amine:oxygen oxidoreductase (deaminating) activity
Parent terms: is a monoamine oxidase activity
Child terms with annotated genes: L-amino-acid oxidase activity (4); D-amino-acid oxidase activity (2)
